syndromic microphthalmia 2
Mus musculus, Rat Genome Database disease ontology annotations

A syndromic microphthalmia characterized by ocular defects including microphthalmia, microcornea, and congentital cataract; facial dysmorphism including septate nasal cartilage with high nasal bridge; congenital heart defects, most commonly a septal defect; and dental anomalies, most commonly persistent primary teeth and radiculomegaly that has material basis in mutation in the BCL6 corepressor gene on chromosome Xp11.

Identifier: DOID:0111809
Synonyms: ANOP2; cataract-microphthalmia-radiculomegaly-cardiac septal defect syndrome; cataracts, microphthalmia, radiculomegaly and septal heart defects; MAA2; Marashi Gorlin syndrome; MCOPS2
Parent terms: is a X-linked dominant disease; is a syndromic microphthalmia; is a heart septal defect; is a cataract
Evidence codes: IAGP association of genotype and phenotype; ISO sequence orthology

Genes annotated directly (1):
- Bcor (BCL6 interacting corepressor): IAGP from MouseDO; ISO from OMIM; ISO from ClinVar PMID:14608648; 2 more
